Organism: Homo sapiens
Source: Enrichr library Jensen DISEASES
Set type: genes associated with a disease
Resource: http://diseases.jensenlab.org/

Genes (10):
- BGLAP (bone gamma-carboxyglutamate protein)
- FGF23 (fibroblast growth factor 23)
- FOS (Fos proto-oncogene, AP-1 transcription factor subunit)
- GNA15 (G protein subunit alpha 15)
- GNAS (GNAS complex locus)
- PRKAR1A (protein kinase cAMP-dependent type I regulatory subunit alpha)
- PTH1R (parathyroid hormone 1 receptor)
- RASAL1 (RAS protein activator like 1)
- SMUG1 (single-strand-selective monofunctional uracil-DNA glycosylase 1)
- USP6 (ubiquitin specific peptidase 6)

Gene set: Fibrous dysplasia
